Organism: Xenopus tropicalis
Source: Alliance of Genome Resources disease annotations
Evidence codes: IEA electronic annotation

Associated genes (1):
- tubb (tubulin beta class I): implicated via orthology, IEA based on TUBB (Hsa)

Disease: congenital symmetric circumferential skin creases 1
A multiple benign circumferential skin creases on limbs characterized by folding of excess skin, which leads to ringed creases, primarily of the limbs, intellectual disability, cleft palate, and dysmorphic features that has material basis in heterozygous mutation in the TUBB gene on chromosome 6p21.33.
Identifier: DOID:0112242
Synonyms: CSCSC1; MULTIPLE BENIGN CIRCUMFERENTIAL SKIN CREASES ON LIMBS 1
Parent terms: is a autosomal dominant disease; is a multiple benign circumferential skin creases on limbs
